# posterior kidney

Organism: Danio rerio
Source: FishEnrichr library Anatomy GeneRIF
Set type: genes linked to the term through PubMed papers that mention both

Genes (18):
bmp2b, cdx4, clint1a, cyp26a1, etv4, etv5a, fgf8a, hand2, irx3a, itga2b, myb, osr1, pllp, tbx16, tbxta, tdgf1, vegfc, wnt8a
